Factor: ILF3 (interleukin enhancer binding factor 3) (part 1 of 3)
Species: Homo sapiens
Database: GTRD 20.06
Method: at least one ChIP-seq meta-cluster of the factor in the promoter, -1000 to +100 bp from the transcription start site

Bound genes (6397):
ENSG00000228293, PFAS, SNX27, VARS1, THBS3, PBRM1, SKIC3, PI4KA, BMP8B, GPHRA, SNORD43, DIDO1, RPL8, NDUFB11, ZNF311, TRGV5, TMBIM6, IRAK1, H2AC6, ACTG1, STOM, CDK16, YTHDF2, AC130343.2, ENSG00000242073,
FADS2, SNORD58A, ENSG00000279613, RHOBTB3, ZNF175, TACC3, PIGH, GOT1-DT, CAMSAP1, PABPC1, TMEM135, ACTR3C, ENSG00000275646, TBC1D23, MIR3678, ZNF669, AP000547.3, RAG1, ENSG00000283143, ISY1-RAB43, LINC01876, ARAP1, ENSG00000256632, SERBP1, SNUPN,
DCDC1, SIL1, UBR3, ZFPM2, GEMIN7, PIH1D1, AC244453.2, DNAAF1, CCDC57, RAVER1, FABP3, PIGBOS1, ENSG00000261884, ADGRE3, ANKRD23, AP005264.4, VHL, SYMPK, DHDDS, UHMK1, LOC101929408, U2AF1L4, KLHL20, SEPTIN7P9, TNNT1,
ENSG00000274647, HMBS, ETFDH, TANGO2, WARS1, MIR22HG, OSBPL9, ZNF48, ZNF609, LRRCC1, CSNK1A1, SFXN5, ENSG00000253227, LINC00957, EFNA4-EFNA3, AKR7A2, ARF5, WASHC2C, ZNF687-AS1, BCYRN1, HYCC2, IPMK, DMXL1, DDX52, CHTF18,
ENSG00000279609, CBX4, TOB1, FADD, OXSM, CBX5, SUPV3L1, TUBB2A, RGL2, ENSG00000249085, MRPS31, NIF3L1, TAL1, COPS2, CRAT, MARCHF7, LOC105371062, CPTP, UGDH-AS1, SCYL1, AC008763.1, GNL3, COMMD4, DCP2, DDX23,
POMT1, DLG1-AS1, AL020997.2, C1QL4, NACA, PSMD8, LINC02482, PDCD7, ENSG00000250264, GRAMD1A, MDC1, ENSG00000259467, SRM, ENSG00000278013, ENSG00000283590, METTL5, ZNF813, RAP1GAP, GPLD1, PIAS1, SCP2, JPX, SLC25A3, SMNDC1, FGD5-AS1,
CCDC47, BLTP3A, LINC02577, QSER1, FLII, ENSG00000259564, BRF2, C19orf81, EPB41L4B, HBM, ANKRD13C, FBXL12, TSPOAP1-AS1, ESYT2, MKNK2, COMMD2, ENSG00000258256, CDK10, PCSK7, ENSG00000273432, LACTB2-AS1, CFAP161, LOC124904917, ENSG00000233836, WBP4,
AP001180.2, TIFA, PUF60, TCEA1, PEX14, OCRL, SCRN3, USP38-DT, CAMLG, IGLV2-33, PAQR3, TLCD3B, SNORD50B, RAD21L1, KDELR1, CDC37L1, PHF1, FSIP1, PIK3CB, HTATIP2, TOMM22, YPEL4, COX14, ENSG00000223398, GFPT1,
ENSG00000258674, PREP, ENSG00000257830, HADH, WDR74, SPPL2A, PCED1B, NBPF1, SART1, SNORD13, ATG3, ABHD10, FBXL2, CLIP2, PIGZ, GNPDA1, ADGRL1, ENSG00000253234, LAMP1, STKLD1, SELENOW, DDX49, ENSG00000213160, VPS39, C8orf88,
UBA52, AC099524.1, MARK4, FPGS, SIX4, FAM117B, ENSG00000279161, ITGA2B, RABL2B, CTSC, SLC20A2, ATP2B1, PIEZO1, MKRN2, MED17, TMEM39A, GLRX2, PSMD12, NOC2L, AFG3L2, SNX33, RPL23AP82, POLR1B, RNVU1-26, STYXL1,
RAP2B, CYP51A1, POLM, MAN1B1-DT, CCDC88B, LINC02724, ARF6, MIR126, SRD5A3-AS1, RNVU1-19, RPL26, DTWD2, DGAT1, NELFB, ATP5MJ, USP30, ZNF747, PAFAH1B2, COLEC11, GADD45A, SUV39H1, NET1, PRXL2C, ABCF3, VPS51,
SHOX2, ENSG00000254791, NDRG2, APPBP2, ERCC3, ASAH2B, LOC105373418, E2F8, PKN3, FOSB, KAT5, RPL22, IFT52, FGFR1, NCOR2, ENSG00000245322, ENSG00000283186, PRAME-AS, AC116036.2, SNORD27, WDR25, MOCS2-DT, FOXJ1, RCN3, ENSG00000203804,
FBXL3, LSM5, FZD2, CHAF1B, ATP6V0CP3, PPP1R37, NAPA, AL732314.6, DENND5A, MFSD11, SF3B6, COQ8B, ENSG00000251026, ISOC2, NAA25, TARDBP, PSPH, HNRNPR, H2AC8, SCAMP2, SINHCAF, MED9, ARHGAP1, TSLIG3C, H2AC15,
PACS1, ENSG00000233203, RAB3IP-DT, MESD, GCLM, MFN2, RRP7BP, TMEM50A, LINC00240, ROCK1, ENSG00000231170, H4C11, PIP4K2B, ENSG00000271888, SMG1P5, C21orf58, RMND5B, UTP4, CLOCK, TDRD10, AL049780.2, SOCS2, NCOA5, LOC100506235, DEFB133,
ENSG00000268107, DNMT3A, KMT5A, NOTCH2NLA, TPRA1, NAT10, KLF13, RPS20P28, TUBB, ZC3H8, RNFT1-DT, BAHCC1, SURF1, ZNF227, ENSG00000279742, AC087280.2, SPOPL, CDC20, CISD1, ITPRID2, LARP1B, EMC1-AS1, PTGES3, CC2D2A, NAIF1,
H2AC4, COPS7B, KPNA5, PLA2G12A, COPS6, CPEB4, SNRPD1, BAZ1B, MLLT10, CCDC7, SDHB, OGFOD3, DHX34, CEP19, ENSG00000237643, H2AC20, EEF1A1, CSNK1E, CCDC90B, TMT1B, FOXO3, NCBP3, E2F3, UBL5, PPAT,
ENSG00000242507, PYGO2, LINC01003, HTT-AS, SCMH1-DT, PHF5A, SART3, DCUN1D3, DEAF1, IRGQ, EEIG2, AC016027.1, OGDHL, CLPX, MNX1, PPM1F, UQCRC1, NAV2, GSTP1, GDAP1, PDXDC2P, CCDC63, GAREM2, EPN2, KDM1A,
BYSL, OLFM2, ENSG00000258665, ELOA-AS1, NUP85, THOC6, HNRNPLL, ENSG00000271855, ZDHHC7, RIOK2, LOC101927702, ZFP36, SPATA20, RAB2A, PHF20L1, TOMM6, ETV1, RUFY2, ZNF7, ENSG00000258325, AHDC1, CTNNB1, BCAT1, TCF12, TIMCC,
AC245052.1, GTF2A2, ENSG00000255471, ENSG00000166848, ENSG00000257129, ANKRD40, PTBP3, SNORA7A, DHX16, PIP5K1C, ACADM, CCDC71L, TMEM123, NT5C, PCYOX1, SMYD3, HSP90AA1, SNORA18, FXYD6, LYAR, SLC30A5, CXXC5, BECN1, ACP1, TBC1D14,
PMPCB, ENSG00000238166, ENSG00000272459, USP42, ENSG00000196605, MIR4674, CCNG2, CHTOP, GLUL, CYSRT1, PLD3, PKD1L2, MTA2, TMEM127, CIPC, AC104187.1, DEF6, KIF5C, STYX, FIS1, CACFD1, EHBP1, ZNF320, AC015967.1, PNRC1,
CAMK1, RAB30, NBPF15, DDX19B, PGBD4, THUMPD3, SLC71A3P, PGLS-DT, STX3, AP5M1, ELOF1, KRT18, RNPEP, PCNX4, TAX1BP1, G3BP2, WAC, ENSG00000237980, G6PC3, FNTA, ENSG00000267552, ANKRD39, NCAPD2, ATP2B4, PIK3C2A,
LINC01353, PTCD2, URM1, NCOA2, H2BC4, TFRC, SNAP47, ENSG00000263020, DIXDC1, MCCC2, NXF1, CDK11B, PPTC7, PPP1R18, CCDC28A-AS1, B3GALNT2, PBXIP1, SZRD1, LOC101929657, SHF, NDUFA13, ZNF398, TICRR, RAB10, WDR53,
PPP1R16A, UBE2K, TMEM120B, CREBL2, BUD13, ERCC1, EOLA1-DT, CCP110, DAO, ZNF581, PCBP2, PRELID1, ELOVL7, TMEM8B, DDX17, RAVER2, SAMTOR, PKN2, NFAT5, NDUFAF8, SLC35D4, PVT1, TLK1, LOC107984948, CENPX,
WNT3, ZNF589, HDAC6, AC243571.2, DIPK1A, BRF1, PARL, ENSG00000253720, PIK3IP1, PTHLH, ATP5PO, R3HDM2-DT, AC051619.6, SREK1IP1, ENSG00000280440, SH3BGRL3, MTMR10, FUNDC1, TMEM259, ENSG00000233529, ADCY7, C1orf52, CYB561, FAM120B, FAM114A2,
MRPS23, NELFA, HSPA4, KCP, GABPB2, AC008764.6, SND1, NSL1, HBS1L, AC022364.1, RTN2, ENSG00000262633, ENSG00000279048, SWT1, DAP, ENSG00000257433, PLEC, CIAO1, AC084018.2, TMEM160, ITGB1-DT, MPST, CDK5RAP3, PPM1N, SETD1A,
ENSG00000225138, DNAJB9, THAP4, RABL6, MAP3K7, CHLSN, TRIR, UBA1, IFT172, PRELID2, AC074032.1, LINC00847, RHPN1, SOX6, LINC01623, AC114488.3, USP16, PCMTD2, NFKBID, DDX27, MRPL19, RPL27A, ENSG00000156273, RAPGEF3, MPZL1,
ZNHIT1, LOC388282, RND2, TTBK1, ENSG00000267740, RPS11, MRPS34, SEM1, KDM4A, RAPGEF2, RAD54L, ENSG00000251569, RAI14, ENSG00000214826, ABCA17P, TXNRD1, NUDT16-DT, TMEM87B, PATL1, ZNF26, VIM, PFKL, LOC101927572, ASB8, ZNF580,
ZBTB14, COX7A2L, ARHGAP28, TRIM38, SNHG7, KATNAL1, SYT7, TADA3, CYBC1, ENSG00000230185, BOLA1, ZBTB11, CRYZL2P-SEC16B, CCZ1, ZNF718, MAPRE1, GPC5, C15orf40, BPGM, CLN8-AS1, ENSG00000196826, TIMM44, ZBTB17, NDUFA6, SRGAP2,
TAF2, NFKBIA, AC079414.3, TAF8, ZFTRAF1, ZBTB42, TOR1A, LRRC51, REXO4, ATP5MF, ATP5PF, AL691403.2, Y_RNA, SELENOF, ASTN2, PTGR2, ZFPL1, CFAP206, SNAP91, AC009118.2, MAP4K3, KIF23, ASAH1, SNRPA, PNPLA2,
COG2, PASK, HYKK, SPINT2, ZCCHC2, NFYC, SAR1A, WASHC2FP, PITX1, EP300, LIN52, LINC01431, RUVBL2, CCDC28A, MGAT1, DDB1, TMEM222, HSP90B1, NAA15, ARMC5, AC127526.1, TM7SF2, CFL1P1, ENSG00000282870, LMOD1,
CCT6B, AL158151.3, GPN2, CFL1, RNU7-27P, ATG4C, APRT, KRABD3, LOC100652758, H2BC5, TBC1D25, LOC102724159, MKS1, TRIM37, TSSC4, ENSG00000255921, RNU4ATAC, NFATC3, SMIM10L2B, ENSG00000259709, PARP1, GABARAPL2, TARBP2, SHMT2, RPL41,
DCUN1D4, RNU6-92P, PLEKHA8, GRSF1, HACE1, PA2G4, CLUL1, CFAP221, PDIA5, GASK1B, KIAA1191, KMT2E, GRB2, IL12B, CAMK2G, DGCR8, PNPLA8, ZNF775, KMT2D, AC084211.1, NOSTRIN, RASGRP4, PLAUR, ZNF688, OLA1,
STK10, RNU4-71P, SLC38A4-AS1, JTB, RHOBTB2-AS1, ENSG00000272677, CDK5RAP1, ENSG00000261235, SLC35D1, TMC7, STAP2, MLXIPL, NPW, CORO1C, H2AZ1, PRR5, ARFGAP3, RNU1-108P, CARD8, EEIG1, EVI5, ENSG00000279114, EOLA1, TGIF2-RAB5IF, SRF,
ENSG00000258072, DPH5, GTF3C1, GLCCI1, MBD4, CEP44, H2AC25, UCKL1, PARN, RBBP8, FGD6, ENSG00000229927, EIF4A1, RP9, ENSG00000270316, NRIP3-DT, ENSG00000261423, RPL7P25, ENSG00000225914, ENSG00000275406, RNF220, ZNF213-AS1, MBTPS1, PHLPP2, SNORA84,
PIGB, DCAF12, GANAB, C5orf24, ZBTB48, SARAF, VPS36, AGAP4, ZNRD2, G3BP1, THRAP3, ADAT3, XTBD1, PPP1CC, ZNF239, PKD1, MRPL24, KLHL36, LRRC71, MYC, RTL8C, CDK8, LINC03143, AC097534.1, C6orf47,
RPS17, LLGL2, USP37, RALBP1, NIPA1, IFT80, BDP1, NFE2, MTRF1L, GATAD1, SUGP1, ADCY9, Z82244.2, WDR46, GSK3A, ENSG00000213172, CUL5, VANGL2, ENSG00000272081, PPFIA1, LOC124902280, ENSG00000224032, OSTM1, FARS2, TPI1,
MRPL13, FBXO24, PRKD3-DT, LOC124901355, ENSG00000272663, CETN3-AS1, SMG6, MDM2, SRCIN1, UBTF, HERPUD2-AS1, PSMB3, MIR2113HG, UBE2Q2P6, ELK4, NOP35P1, OAF, TK2, KDM5A, FAM168B, AP000692.2, KAT2B, JUNB, DCTN2, TMEM43,
CHD9, TTYH1, MYH9-DT, H2AZ2-DT, KMO, CDKN2C, ENSG00000236153, ENSG00000267265, UBE2Q1, PJA2, FRS3, TRIB2, CHCHD7, TM9SF4, TXNIP, CMPK1, CUL7, AC137630.3, NDUFS7, ZNF429, TMEM50B, MGAT4B, AC113189.1, CAMKK2, AEBP2,
SLC29A3, NUDT17, TMEM161B-DT, DNM1, CZIB, NKAPD1, DOT1L, RABGGTA, EXOC2, OTULIN-DT, ZNF543, LMNB2, LBH, TRAF3IP2, HTR5A, STRBP, GPAA1, EXOSC6, RTEL1, SLC5A6, RAD23B, PDLIM5, TBXAS1, NDUFAF6, ST6GAL1,
STAT4-AS1, C11orf98, CYTOR, AHI1-DT, MON1A, SYDE2, ENSG00000244036, RMRP, HEPACAM2, TSC1, TFR2, H3-3A, LASP1, MIR3124, TIPIN, SLC16A13, PRPF39, MICOS10, ZNF136, AGPAT1, SNX30, ITGB1, AKR1D1, ARFGEF1-DT, SLC5A3,
RPL28, CNGA4, SAV1, IL15RA, AC004839.2, MIR4519, MIA3, CHD8, DYRK2, DPAGT1, KIF1B, NRDE2, CRYZL2P, TATDN1, ATP11B, CCDC61, AC015871.4, USP49, AL627171.1, ZZZ3, TASP1, CXXC1, RAB3IL1, LMNB1-DT, ARHGEF10,
C17orf58, CERS6, SLC2A1-DT, CTSV, UBE2B, CARMIL2, VAMP3, EIF4H, OTULIN, SLC39A9, STAG3L3, ENSG00000259349, MAML1, MIR4716, ZNF337, SNORD54, SLC4A2, IARS1, CEBPZOS, TRMT61A, SCNN1G, CFAP418, RPS15A, GTF3A, SELENOT,
DENND6A, KBTBD11-OT1, TRMT2A, SPATA2L, BEST3, KMT5C, ANKRD17-DT, JAG2, CASS4, ENSG00000262660, AC022146.2, TGFBR1, ENSG00000239569, ENSG00000197536, UPP2, GUSBP1, RAD51D, AC023509.3, DIABLO, SMAGP, ENSG00000237753, SELENOI, ZFR, ENSG00000280303, MORN4,
KIAA1143, AGBL3, NSD3, HNRNPH3, RASGRP2, CAPN10, EMD, SIX5, DR1, ENSG00000282995, LOC101927344, OSBP2, MIR3178, NAA80, WAPL, ZNF708, PDPK1, IGFBP4, RBMX, PGRMC2, ARID5A, MRPL32, PMS2, AC008734.2, QARS1,
CHD3, GAL3ST4, UHRF1, NMNAT1, ZNF8-ERVK3-1, SLC52A2, MOCS2, CREBZF, BAG6, SNX21, TMUB2, RAB18, ATP8B2, PPT1, LRP10, JUND, POLR2I, ENSG00000246560, SERHL, ENSG00000255145, ENSG00000272259, RND3, LZIC, AC022007.1, IFT38,
SNHG20, ZNF614, LOC107985532, DBNDD1, POLE3, TMEM230, NDC80, PET100, MYEOV, TAF1D, NCAPD3, TPM3, ACADSB, GHRHR, RBM27-POU4F3, PISD, RHEB, DHX33, ZNF564, RANBP2, MED4, AC005229.4, HCRTR1, NME2, RTKN,
ZDHHC2, LPGAT1-AS1, AC068724.1, MED16, WASHC5, DOC2A, ENSG00000257303, LINC02168, ENSG00000266036, WWP2, RUMY2, CA8, CAT, ENSG00000215146, CHKB-DT, CEP135, GNPNAT1, PLPBP, ENSG00000235415, TJP3, C11orf71, RNA5S6, ENSG00000249572, RNH1, ALOXE3,
FGFR1OP2, CHKA, C12orf43, UTP15, ENSG00000273106, DGAT2, ATAD5, SUN2, BCAP29, ISL2, RPS3, GPR158, FYTTD1, ENSG00000260923, ZNF823, TERF2, DRAP1, DHRS4, AC002470.1, BX323046.1, LINS1, BHLHE40, NNMT, FMC1, CCDC162P,
SEPTIN7P8, EMG1-1, SNX1, BIN3, BCAS3, YKT6, H3C12, ENSG00000275944, TUBB4B, STX16, LINC01547, MIR933, CASP9, ATF7IP, LIN7C, RFWD3, BAG4, HEXIM1, DGKQ, AL139099.4, UCP2, ZNF746, PMF1-BGLAP, SCFD1, MST1L,
AL138831.2, XRCC4, IRF2BP1, ENSG00000231471, PIK3R2, CLK1, MRPL27, AHCY, CALCOCO1, SNRNP48, TRABD2B, DYNC1I2, SNX18, CRYZL1, TBPL1, KDM6A, LINC01270, ENSG00000263212, ENSG00000279407, PXMP2, EPHX1, AMZ2P1, ENSG00000242162, NOS3, TRIM41,
PRKRIP1, SNORA21, PRPF8, FBXL6, ENSG00000229922, FBXL20, EXTL3, ZNF792, RPS18, CASC9, GADD45B, KIF3A, EXO1, FOXA1, HOXA6, NDUFS2, POFUT3, ATXN7L3, FDX2, SNRPB, CLCC1, FASN, MICAL3, PHF12, AC093503.1,
ATP5MF-PTCD1, ENSG00000142539, PTMA, C9orf43, LINC00667, ENSG00000231547, AC009961.1, AC010271.2, NSFL1C, LSM2, RAB40B, NECTIN1, TRIP4, HECTD1, GINM1, AL355297.2, AC067930.1, TAF11, TAFA2, IKBKE, ENSG00000275948, CFAP96, ENSG00000268400, MEX3A, POGLUT3,
MAF1, NIPSNAP3B, DLEU2, HMGN4, SCAF1, TNPO2, DDX59, RANBP3-DT, ACYP2, CYB5R1, AL161785.3, AC008438.2, RIPOR1, ENSG00000267416, AP001160.3, MPHOSPH9, PXYLP1, MADCAM1, ENSG00000268173, PRKCI, AC145285.6, GDE1, NDUFB3, UQCC1, APH1A,
DMBX1, TMBIM4, ELF2, MAPK1, ACTR2, SURF2, IDE, AP001099.1, PIK3CA, EDF1, DLL1, CHMP2A, GGA3, SNORD13P3, ATG5, RHOF, USP25, RTF1, ENSG00000259786, MYO1C, PLAG1, DISP3, SULT6B1, PHYHIP, SNORD3J,
ZCCHC4, ACO2, ARK2N, ENSG00000269859, TMEM51-AS1, AP4B1, PRSS51, PRKAG2, ENSG00000259059, ENSG00000145979, HSPB1, RFC5, ENSG00000259788, RALGAPB, RNF157-AS1, REPS1, DMXL2, EDARADD, AGAP6, TBC1D22B, SKIC2, AL157888.1, MATN1-AS1, MKNK1, CTXN1,
SCO2, BET1, PSTPIP2, RPL13A, RGS12, AIRIM, PCSK4, INSIG1-DT, FTO, ZNF780A, RNU6-925P, TBK1, TAF7, ARID1B, AC002310.2, DGCR2, MCM8-AS1, ATOSA, LOXL1-AS1, MAPT, ENSG00000260352, EIF2A, RCCD1, RAN, DDIT4,
TBX18, MRPS35, IRAG1-AS1, CROCCP2, PIERCE2, MIR130AHG, NDUFS4, ATXN7L1, ENSG00000197912, ENSG00000259943, RPL36, PON2, LINC01778, C19orf48P, UROD, TEX261, ATP6V0B, KLHL21, MBOAT2, NBPF19, ZNF143, CCSAP, RICTOR, BNIP2, EPRS1,
AKAP1, ZNF19, ACSF3, ATAD1, PPP2R5A, ST13, PPM1A, INO80B, SLC25A40, UBE2V2, NECAP2, DEPDC5, ATP2B1-AS1, ARL6IP1, MTR, MSH5, H4C2, CCT6A, ZFX-AS1, LINC00680, FCHO1, EHD2, ITGAV, WDR73, TMEM266,
WDR37, MMS22L, TTC39A, DHFR, UPF2, RAP2A, VPS50, PNO1, TMEM191C, POLR2C, TMCC2, ENSG00000246889, METTL2A, SDHA, ZNF687, HBG2, EIF4G3, ENSG00000254929, AL353771.1, ENSG00000251161, CANX, PGAM1, MIR4470, TRAPPC1, PAN2,
PNKP, ANXA6, SLC35B2, NBR1, ESCO1, SFTA2, KLF2-DT, ENSG00000255236, FAM91A1, ENSG00000267110, SMARCC2, ENSG00000272657, CBX8, GALNT11, PRKAA1, SNORD45C, ZNF333, UBXN10, TJP2, ENSG00000263482, PRR13, MIR4258, H1-10, CLN8, CFAP210,
GRINA, PTK2, RGS9BP, GPANK1, LARP4B, EHMT2, VMA22, CTSB, NDUFV3, RTEL1-TNFRSF6B, TEX22, ARL5B, FKBP15, AHI1, MRPL17, RAD1, MTPAP, MFSD12, ATF5, ENSG00000226314, ENSG00000280247, LOC100130357, AC084809.1, TLE3, ENSG00000244300,
RNU6-1160P, ACADVL, ENSG00000124224, SMIM12, AC134682.1, P4HTM, SNORD25, PFKFB3-AS1, ENSA, DENND1B, PNPLA3, TNFSF9, ZNF613, NOX5, OPA3, CXCL12, STK25, HNRNPD, LYL1, TVP23B, AC024267.6, MEX3B, OGA, TOP1, TM4SF19-AS1,
MIF, CSKMT, SCAND1, SNORD15A, FCGRT, BAX, PLSCR3, TOMM70, LINC01409, HNRNPA3, ADRM1, NPY1R, TXNDC9, CACNB3, MIR548AL, POLE, AP000944.1, CENPQ, TMC8, H2AZ2, ENSG00000245281, RAB40C, PHOSPHO2, UTP11, ZCRB1,
DUT, MPHOSPH10, RABL3, SLX9, TP53TG1, DDX19A-DT, NCAPG2, LNP1, MTOR, RN7SL160P, ADAMTS3, CYP51A1-AS1, HDAC4, MTHFD1L, OARD1, TRBV8-1, TRAPPC2L, RAB35, JTB-DT, GYPB, DKC1, ABHD6, MTMR12, IQCC, PCNT,
LCLAT1, IL10RB, ARID2, AL645608.8, SLC39A4, PHF7, ABHD8, SEPTIN2, RNF213-AS1, PPIB, SLC30A9, UBAC2, MTRR, RFK, PDZD7, CHID1, AL451085.1, IST1, CENPM, AC245140.2, BEST1, ENSG00000260093, TMEM256, ENSG00000265257, PEF1,
ZNF771, NUP93, CDC37L1-DT, POLR2D, HMGCS1, MMUT, WDR3, TNK1, NF2, KMT5B, DYNLRB2, DPYSL2, RN7SL688P, SLC25A51, ERCC8, RDH13, ENSG00000230415, MXD3, TMEM231, ENSG00000228327, DCUN1D5, ZNF160, IGLV9-49, IQCE, NEK8,
DYNLRB1, MYPOP, LINC00466, PDE6D, SLC25A38, ENSG00000255073, RBM8A, GSDME, RPS6KA4, MISO1, ECE1, GDI2, SMG1, LUC7L3, BLZF1, Z98884.1, BRAT1, WDR33, JARID2, ZNF322, ZNF493, IFITM1, RAB3IP, DPY19L4, C21orf91,
CGGBP1, SAR1B, PYCR2, TUBA4A, PRRT2, LTBP4, COCH, OGFOD2, COLGALT2, NUP43, BCL7B, KANSL2, HIF1A-AS3, REPS2, MAP3K3, MYO18A, RNF214, S100A11, THAP5, VAC14, TBC1D2, TRNP1, TLE6, SIDT2, UXT,
LAMTOR1, MT1X, ALKBH6, PPT2-EGFL8, EIF2B5, AOPEP, LOC124900372, UBE2Q2, HGH1, AK4, AL138831.1, ARHGAP45, KDM4B, ROCK2, PLEKHA3, NAA38, RPLP1, ENSG00000240050, TNS2, MCUR1, RALY, MBIP, PTGFRN, TRDMT1, SCAND3,
BCL7A, STEAP1, PPA2, DNAJB4, UBE2L3, PMF1, ENSG00000271040, ZNF324, CELF1, WDR27, EML2, TEX10, ATXN7L2, SH3BP5-AS1, SORD2P, EEF2K, RPS6KA1, C11orf24, ZNF264, KLC1, PRR7, SERPINB9, PAIP1, MRPS27, ZNF785,
VMAC, CAV1, WDR31, GET1, ENSG00000273184, ENSG00000254678, RRM1, POLG-DT, NPEPPSP1, PFDN6, ST3GAL4, RCC2, MARCHF8, ENSG00000260565, KCNK1, ENSG00000269181, CAPNS1, FAM220A, MORF4L1, AC078929.1, EIPR1, RNU2-63P, DCAF11, CNOT12, MEMO1,
C14orf119, LRRC57, SLC25A22, VOPP1, TOMM5, MYL6B, ENSG00000245750, UBE2O, UTP18, ACTN4, TCF3, LTAP1, AC093503.2, LMTK2, RWDD1, NFU1, GPAT4, USP32, SCYL2, ENSG00000254979, AL160291.1, WDR76, CISD2, RPL17, ADAT1,
EXOC5, ZBTB49, CHCHD3, ENSG00000260657, HNRNPH2, NDUFS1, CFAP119, KSR1, YBEY, VEZT, AC117394.2, UBL7, CINP, RNF170, ENSG00000271380, DHPS, CCDC163, CDR2-DT, RPP38-DT, AL132857.1, SUN1, ZNF324B, CCDC85A, TRIM47, SLC9A3-OT1,
NALT1, CILK1, HSDL1, LOC101929566, NPTN, SNORA4, HERPUD2, YWHAZ, PLIN3, NELFE, ENSG00000268858, LYRM1, LOC124901405, PPIP5K2, MIR3939, NQO2, LMBR1, ENSG00000270761, ENSG00000273345, AC019131.1, CAPRIN2, COLGALT1, ERP29, IGLVV-66, LDB1,
RASAL2, SEC24A, EPM2A-DT, FANCA, RPN2, H2AC21, LEMD3, USP22, FUS, MBTD1, NRARP, TMEM126A, PWP1, MIR4672, TRG-AS1, SCARB2, IGSF9, MSMP, LY6G5C, AP000781.1, RNVU1-4, ENSG00000280893, EIF4B, TMEM272, LRRC8A,
DPP9, ENSG00000283023, NFIL3, PTK6, AC139530.1, AC092807.3, IGFL4, HNRNPF, APH1B, ERN1, SLC25A39, ANGEL1, MIR762HG, FBF1, PPAN-P2RY11, TGIF2, MUS81, ARL15, QPCTL, SOS1, RRAGC-DT, PPP1R35, ENSG00000267751, CDK13, PSMG3,
SAP30L, GMPPA, TNIP2, DNAJB6, C1QTNF1, ELP2, NUSAP1, RPAP3, CRYBB2P1, ARMC7, SLC20A1, ENSG00000213735, ANKRD10, HIKESHI, TSNAX, INO80B-WBP1, TSPAN17, SMC4, ENSG00000263237, STK4-DT, ENSG00000257800, LOC100505942, ABL2, TNFRSF10B, RPL26L1,
MTF1, RNF41, MRPL49, KLHDC3, ENSG00000255136, LCMT2, LRBA, EME1, ENTREP3, SNIP1, SF3A1, COMTD1, TRAPPC13, LINC02522, TMEM183A, SPA17, GATAD2A, FILIP1L, TSEN34, SCAMP4, PI16, DDX39B-AS1, ZNF706, CCPG1, MRPS24,
ZMIZ2, PDF, PPHLN1, EEF1D, TRAPPC6A, ENSG00000243479, KDM5B, TGM2, RBL2, HIBCH, ILK, KRT8, BTAF1, MMS19, H2BC17, HECTD3, GTF2IRD1P1, TSNAX-DISC1, LINC01144, AL731577.2, GLIS2, ALAD, TYW1, AC025766.1, LINC02193,
SPIDR, AVL9, VWA1, MRPS18A, ENSG00000246323, TMEM106C, TRAPPC14, PTP4A2, ENSG00000283549, AL358472.4, ENSG00000267314, CENPV, COXFA4, ADAP2, IFFO2, ELL2, PCLAF, HMGCL, LRRC47, MPHOSPH8, EPN1, MAP4, SOAT1, SNORD2, NIFK-AS1,
UBB, ENKUR, RSPH3, AOC2, NR2F2, ENY2, ZNRF3, UGP2, TAOK1, TSC22D4, GRM7, SNRPF, PPARGC1B, MRPL9, IER5, RAD17, NAMPT, AURKC, AKAP10, RNF207, CASKIN2, OBSCN-AS1, CEBPA-DT, PPP5D1P, PEAK1,
ENSG00000249209, SELENOO, ENSG00000215067, SBDS, ENSG00000256966, VEGFA, DNAAF3, ENSG00000279283, GLA, RAB3B, TENT4B, IWS1, SF3B4, LIMD1, AC012181.1, PHAX, RAD9A, MAP3K2, POLR1HASP, UBE2L6, AC007250.1, ADD3, ZNF449, AP006287.2, ZSCAN31,
ENDOD1, AP001432.1, PDCD4, WDR4, MORC2, RAB2B, ELOC, ENSG00000269038, RTN3, CNOT9, GSTM2, TMEM200A, ALS2, FCHO2, SIAH1, HIRA, AC103952.1, AGPAT4, COQ10A, ANO10, MNAT1, ECHDC2, TSEN54, KDM3B, ARHGAP25,
FAM131A, DDX55, TBCK, HMGN1, ZNF639, COL16A1, FAM13A, SEMA4C, CCDC9, PRDM4, IKZF5, LIN7B, FGF22, PPP6R3, ALKBH5, AC011511.3, BRSK1, ABCB8, LOC124900179, VPS52, SSU72-AS1, PRSS16, TMEM39B, NOAZFP, C10orf95-AS1,
PRRC2A, ENSG00000259717, MEIS2, CR1L, BTK, ALOX12B, FAM131B-AS2, WEE1, FBXL8, PDCD2, E2F6, ACAA1, BMS1P4, GYPE, NBPF12, HERPUD1, CLDN12, CDKL3, SHC2, TEAD3, TAT-AS1, ENSG00000235333, DCAF6, RPS21, KCTD10,
PSMG3-AS1, C12orf57, MMD, AC026202.2, ENSG00000253603, ASNS, ZFHX2, CIB1, RNASE4, LRRC8B, NTHL1, DPM2, SP5, AL158835.2, UFC1, UBXN2B, SUMO2, LINC01569, CBFB, FAU, INO80C, LRP3, GNAT2, RARA, SUGCT
